UMP salvage
Bos taurus, Gene Ontology annotations

Any process which produces UMP, uridine monophosphate, from derivatives of it (e.g. cytidine, uridine, cytosine) without de novo synthesis.

Identifier: GO:0044206
Synonyms: UMP biosynthesis via nucleoside salvage pathway; UMP biosynthetic process via nucleoside salvage pathway
Parent terms: is a UMP biosynthetic process; is a pyrimidine ribonucleotide salvage
Aspect: biological process
Evidence codes: IEA electronic annotation; ISS sequence or structural similarity

Genes annotated directly (1):
- UCK1 (uridine-cytidine kinase 1): involved in, ISS; IEA

Genes annotated directly: involved in, IEA (5):
UPP2, UCK2, CDA, UPP1, UCKL1
